Organism: Danio rerio
Source: FishEnrichr library Phenotype GeneRIF Predicted zscore
Set type: genes predicted for the term from their co-expression with genes already linked to it

Genes (72):
lrp2a, inaa, lrp5, dag1, epas1b, unc5b, wwtr1, msi2b, sox9a, pcdh15a, vsx2, gnb5b, ptch2, nr2e3, gas2l3, ntn2, acvr2ba, smarca4a, prnpa, ninl, rho, chd7, opn4.1, kat6a, nr2e1,
fbn3, flncb, gatd3l, rbp3, lama5, guca1c, myh10, gli2b, tll1, nrarpb, hs3st3l, unc119a1, fzd3a, ncor1, hsp90aa1.2, gli1, crb2a, gnb1a, crb1, clcn2b, ephb4a, nipblb, igf2bp1, dock5, diaph2,
nrp2b, inab, kitb, chrna6, tcf3a, itgb8, elovl4b, camk1gb, opn1sw2, mkxa, ndrg1b, ctnnb1, cep290, gja10b, nrl, ptch1, opn1lw1, six7, lamb1a, greb1, lama1, wnt3a

Gene list: anterior neural tube
